# oviduct

Organism: Drosophila melanogaster
Source: FlyBase phenotype annotations (phenotypic class, or the anatomical structure affected)

Duct of the female reproductive tract that connects the ovaries to the uterus (Hildreth, 1965; McQueen et al., 2022). The oviduct consists of two lateral oviducts (each connected to an ovary) and one common oviduct, to which the lateral oviducts connect, and which itself connects to the uterus (Hildreth, 1965; McQueen et al., 2022).

Genes whose perturbation gives this phenotype (4):
- Oamb (Octopamine receptor in mushroom bodies): Oamb<unspecified> PMID:19262750
- abd-A (abdominal A): abd-A<iab4-45> PMID:1358590
- lncRNA:iab4 (long non-coding RNA:iab4): lncRNA:iab4<45> PMID:1358590
- fs(3)HO5A (female sterile (3) HO5A): fs(3)HO5A<1>

Further genes annotated to more specific terms (1):
Col4a1

Identifier: FBbt:00004911
Synonyms: female internal reproductive tract; female upper reproductive tract
Parent terms: is a epithelial tube; is a female-specific anatomical entity; part of adult; part of female reproductive system
Child terms with annotated genes: lateral oviduct (2); common oviduct (1)
